Organism: Homo sapiens
Source: ChEA3 tissue library, upper GI
Content: genes co-expressed with the factor in samples of this tissue

Co-expressed genes (300):
TIMM8BP2, UBE2D3P1, RP11-436J20.1, RPSAP29, RP11-458F8.3, RP13-15M17.1, CTD-2161E19.1, RPL37P15, RP11-124L9.6, MYOM2, HNRNPA3P3, LACTB, CKLF-CMTM1, RPL34P23, ZNF260, RPS11P7, AC091633.2, SH3GL1P3, RP11-373E16.1, TRAPPC9, RP11-40C6.2, SIKE1, RPLP1P11, FOXS1, RP11-864N7.2,
HNRNPCP2, PDPN, DEPDC7, RP11-977G19.10, SDHAP3, PKP2, BSN, GUSBP9, SRARP, CRLF2, RP11-428J1.2, CDC40, CEP250, PCBP4, POLA1, BNIP1, CERS1, RPS19P1, P2RX3, NFKBIL1, AC008753.3, PAIP1, RPL9P32, HDAC4, STING1,
RP11-477G18.2, LAT2, CTC-425K20.1, PALD1, RPL37P23, AC016727.3, RPLP1P6, GRIN2B, PCBD1, FZD8, FBLN5, RPL3P7, GABBR1, GPBP1L1, GPR62, TLCD3A, TMEM70, NDUFAF1, ZNF254, PPP1R1B, RP1-274L7.4, RP11-302B13.1, PSMC1P1, RPL4P4, CNIH3,
ZDBF2, ATRAID, ADAT2, PRR5, RP11-261B23.2, NECTIN4-AS1, ZNF177, ZNF664, TRAPPC5, DEAF1, AC007040.11, HNRNPA3P6, MRNIP, SDS, TMEM18, LEMD2, MRPL38, QTRT2, ROBO3, RMP64, GSTM4, EPPIN, KIN, LAMTOR3, PIK3CA,
DCHS2, HPSE2, ZNF826P, RP11-10G12.1, CYLD, TUBBP1, RPL21P39, RGS3, CD96, CIDEB, CENPBD1P, VAMP7, AP000936.1, MAN2A1, DHRS4L2, RP11-586D19.1, PCDHGB4, PLAG1, ARIH2OS, SH3GL1P1, PET100, PEAR1, RNF216, SAXO6, NF2,
RAC1P2, XXBAC-BCX105G6.12, RGPD4, USPL1, SLC16A2, FARP1, SNRPA1, GAMT, MRPL2, ATG101, TMEM185A, CRIPTO3, SERTAD2, ZRANB2, BLVRA, RP11-25I15.1, ABCA11P, PUSL1, FHL2, NAA15, TMEM33, CYP2E1, CIBAR2, ALDH8A1, ANAPC7,
CHRNA7, RP11-203F10.6, NOP9, SKAP2, DRG2, MRPS15, NDE1, PCDHGA1, AC136616.1, FMN1, HECTD4, ZNF157, GLI2, GPLD1, SF3A1, PPP4R3B, DNAJC15, DCTN3, GTF2F2, AFF2, KCNAB3, RP11-318C24.1, COX5A, BCL9, TSPAN12,
UBE2D2, ZNF844, TMEM256, SCML4, PMS2, SPC25, RP11-47I22.4, CRYL1, AC159540.14, RP11-9J18.1, N4BP1, NBR2, KCNH6, UQCR10, GFM2, H3C4, ORC5, RCHY1, COMMD7, ZBED6, ZNF274, STARD4, RP11-762I7.5, PARVB, RAD1,
ZFAND4, EBPL, SPTY2D1, MRPS9, CITED1, KLHL21, RP11-212P7.1, RP11-130L8.3, ADCY10P1, ETFA, BMP4, GSTT2, UFD1, NDUFV1, VPS4B, KLHL5, AVPR1A, MB21D2, EGFL7, ZNF595, CNTN3, TTC21B, PHF14, CERCAM, GPHRA,
XPNPEP3, RP11-310N16.1, UCKL1, EID1, MAGOHB, HECTD2, MRPS18A, APOL3, ZNF836, SUGT1P3, HCFC1R1, RPS3AP47, MRPS34, GATAD2A, TIMMDC1, ZNF827, TRIM13, TSEN15, SETD7, PTTG1, ACKR2, KRIT1, RRP7A, INAFM1, SLC41A3,
MOSMO, SSR2, RP11-167N24.3, GCA, PRLHR, FAM107B, SFRP4, GPR107, VPS26C, VMA22, DHRS4, MOB1A, PPP2R3B, MYG1, SH3GL1, RINL, PRR14L, ARHGEF38, ANKRD54, EXOC2, TACC3, AL354822.1, RP11-50D9.1, CYP7B1, CNPY2,
OGFR, GGT8P, IDH3A, VMA21, C9orf78, PEPD, DENR, RP13-512J5.1, PTPRZ1, LRRCC1, H1-10, HBP1, KATNA1, FAM114A1, TFAP4, EXTL3, ZDHHC22, POLR1D, RPL38, RFK, TLR10, DPYD, LAPTM4B, PTOV1, CXCL14

Transcription factor: ZNF239 (zinc finger protein 239)
